Organism: Homo sapiens
Source: Harmonizome dataset GeneRIF Biological Term Annotations
Set type: biological term
Association: gene-biological term associations from literature-supported statements describing functions of genes
Measurement: association by literature curation

Genes (37):
- WWC1 (WW and C2 domain containing 1)
- GHRL (ghrelin and obestatin prepropeptide)
- NUP153 (nucleoporin 153)
- MTOR (mechanistic target of rapamycin kinase)
- ALDH1B1 (aldehyde dehydrogenase 1 family member B1)
- MIF (macrophage migration inhibitory factor)
- PSEN1 (presenilin 1)
- LPL (lipoprotein lipase)
- FBN1 (fibrillin 1)
- IL2RG (interleukin 2 receptor subunit gamma)
- TGM2 (transglutaminase 2)
- SMARCA1 (SNF2 related chromatin remodeling ATPase 1)
- CIB1 (calcium and integrin binding 1)
- ACE (angiotensin I converting enzyme)
- TLR2 (toll like receptor 2)
- NOS2 (nitric oxide synthase 2)
- DDT (D-dopachrome tautomerase)
- CTNNA3 (catenin alpha 3)
- PRPF31 (pre-mRNA processing factor 31)
- APOA5 (apolipoprotein A5)
- CES3 (carboxylesterase 3)
- PTBP1 (polypyrimidine tract binding protein 1)
- BCL2 (BCL2 apoptosis regulator)
- GPRIN3 (GPRIN family member 3)
- FOS (Fos proto-oncogene, AP-1 transcription factor subunit)
- ACTN3 (actinin alpha 3)
- ALDH2 (aldehyde dehydrogenase 2 family member)
- GRIN2C (glutamate ionotropic receptor NMDA type subunit 2C)
- CES1 (carboxylesterase 1)
- ADIPOQ (adiponectin, C1Q and collagen domain containing)
- PNP (purine nucleoside phosphorylase)
- CD44 (CD44 molecule (IN blood group))
- NID2 (nidogen 2)
- VEGFA (vascular endothelial growth factor A)
- CHEK2 (checkpoint kinase 2)
- JUN (Jun proto-oncogene, AP-1 transcription factor subunit)
- SLC1A1 (solute carrier family 1 member 1)

Gene list: compensation
